# HG-10-102-01

Organism: Homo sapiens
Source: DSigDB
Evidence: kinase inhibitor profiling, MRC panel

Targets (1):
- MKNK2 (MAPK interacting serine/threonine kinase 2): 7.0% of control activity at 10.00uM
